PATZ1 (POZ/BTB and AT hook containing zinc finger 1)
Homo sapiens, ChEA3 tissue library, upper GI

Content: genes co-expressed with the factor in samples of this tissue

Co-expressed genes (300):
SLC38A5, SLC35G6, NPM1P36, NAA11, TPTE2P3, OPN5, OR4K11P, CEACAMP3, XK, RPL17P19, SHC1P2, GPX1, ZSCAN23, RP11-249L12.1, UBTFL11, FAM217B, TLNRD1, AP1B1P1, RPL23AP8, HOXD10, RBBP8, RP3-476K8.4, GALNT9, STXBP6, RP11-959F10.5,
DEFB124, IL3, HAGH, RGS10, HADHB, GRWD1, RP11-96L14.7, TSNARE1, SLC1A1, SMCO4, NFE2, RP1-223H12.5, SPACA3, GALNT18, SHISA2, RP1-130L23.1, ZNF740, AC108059.1, RP11-667F9.1, PFN1P9, NPFFR2, SCAMP2, TRAPPC13P1, RP11-155G14.1, H1-8,
AC005786.3, RP11-368N21.1, STAU1, BHLHE22, RSPH1, RP11-560I19.2, IGHV3-73, NTRK1, ALDH1L1, SNCA, HBD, USP39, TAL1, AC090154.1, RAB23, RP11-1035H13.3, ZNF865, CTD-2014B16.2, KRT26, RP11-119H12.1, TPTE2P2, SLC22A5, RP4-604A21.1, RP11-269C4.1, STXBP3,
CTD-2349P21.1, RP11-22B10.3, RP11-615I16.1, RP11-7G12.1, MTND6P19, C9orf152, DENND2D, PPP1R36, ENTPD8, AK4, NHSL1, RWDD4P2, MOGAT1, RPL7P47, NRAP, ONECUT1, HMOX2, PPP1R42, ATXN1L, CRYZ, RPL26P30, CH507-9B2.1, AC093107.7, GPX1P1, MYO1H,
SMCR8, MB, FEZ2, SLC2A4RG, BOP1, SMIM19, RUNX2, CH17-258A22.4, ZNF367, HPRT1, WDR3, ACTMAP, ECSIT, BNIP3L, GPAA1, ZNF551, ATP5F1C, LMLN, RP11-234N17.1, RPL17P1, CTB-50L17.10, GALNT8, BCL2L2-PABPN1, SLC12A1, ZNF577,
IGSF9, RP11-524O24.2, ODAD2, ADCY10P1, SAMD13, MCF2, TRAFD1, KCTD1, RP11-599B13.6, PRORY, PDXP, ABHD17A, TMEM123, DNAJA2, ACAD11, TMEM141, SSX2, MRPS27, PLEKHA8, LTAP1, KRT18P55, RPL17P43, ZNF251, RP11-248J23.5, RAB5A,
RPA1, NPTX1, RP11-159J3.1, RP11-889L3.4, FAM167A, THAP1, RER1, RAB9B, PIGS, FBXW7, IL20RA, ZBTB33, EEF1AKMT1, PGLS, CARM1, NUDT7, MCMBP, RFPL3S, ZNF454, SLC25A6, FUOM, ARMCX3, PDCD10, PMVK, PITPNA,
PIGBOS1, GJD4, RBCK1, BTBD10P2, ZNF706, ABC13-48559800H2.1, VENTX, C10orf53, MARS2, TFAP2B, SSX2B, FUBP3, STRADB, CFL2, MIMS2, ABCG4, SHISA5, GAA, GPR15LG, USP9YP3, SLC37A4, TEX22, SWSAP1, HMGB3, FMN2,
HYAL2, RP11-544M22.13, EDEM3, PSMD4, RCVRN, KRABD3, RPS24P17, NUP62, RP11-112N23.1, EIF2S3, EIF4A1P9, BCORP1, CABCOCO1, MTCYBP18, LRFN4, PLPP6, SRA1, GJC3, THBS3, SERTM1, TRMT2B, SOX6, IFT27, CHTF8, CTD-2090I13.3,
RPS2P55, GLB1L2, RUVBL2, JPH3, FAM50A, CCDC126, EIF2S1, RP11-7D5.2, KLHL32, PACRG, NPY1R, ARL2BP, OSGIN2, GRIP1, RGL2, PODXL2, NXT2, SLC35G1, SLC30A9, TFIP11, RP11-352E6.2, EVI5L, GHR, INO80B-WBP1, DNAAF11,
RP11-461G12.2, MYPN, MIS12, TPRA1, PAK2, TMEM132B, RP11-484L7.2, HSD17B4, ADGRF2P, RPN2, SLC30A3, HMGN5, PSMB3, SLC38A11, STOML2, RPL6P8, HAUS3, GABRA3, RP11-343C2.11, EXOC6B, MRPL28, FNDC1, ZNF703, RPSA, RPSAP15,
ARPIN, BZW2, RC3H2, RUVBL1, RTKN, WASHC3, ANKS3, PPY, TBC1D8, ZEB1, GIMAP2, NQO1, WDR45, RPS4XP7, CHUK, TLR1, RP11-474G23.1, GYPC, WFS1, BCOR, SYNJ1, MTNAP1, CHST3, SMPD2, AJAP1
